Organism: Mus musculus
Source: Enrichr library MGI Mammalian Phenotype Level 4 2024
Set type: genes associated with a phenotype
Resource: http://www.informatics.jax.org/

Genes (182):
Sptan1, Dpf2, Smc3, L3mbtl3, Crebbp, Anp32b, Nog, Nek1, Smad2, Lef1, Itgb1, Lrp1, Fgd1, Gorab, Cdon, Sufu, Lpar1, Adamts6, Ror2, Inpp5e, Sptbn1, Snx27, Crkl, Csgalnact1, Tbx15,
Tcof1, Sos1, Cep135, Hat1, Apaf1, Opa1, Aktip, Fuz, Igf2r, Nosip, Hand1, Nxn, Fgfr1, Sox3, Hoxb1, Dnmt3b, Hnrnph2, Six3, Otx2, Rab34, Bmp7, Shh, Nedd4, Col27a1, B3glct,
Satb2, Idua, Cecr2, Dhrs3, Robo1, Vangl2, Six1, Bbox1, Scrib, TP63, Mta2, Slc13a4, Lrig3, Mmp14, Mks1, Esrp1, Irx1, Tmem132a, Champ1, Brd2, Med13l, Gli3, Pygo2, Bloc1s2, Rdh10,
Diaph3, Slc39a2, Wdr11, Ccdc186, Nono, Tulp3, Asxl1, Jun, Fgfr2, Dync2h1, Ybx1, Mmachc, Sumf1, Ldb1, Sirt1, Tmem131, Frem1, Hmox1, Porcn, B9d1, Fgfr3, Creld1, Calu, Atmin, Cyp26b1,
Lhx3, Hoxa2, Ltbp3, Stk36, Slc25a1, Tmem107, Twist2, Specc1l, HLA-DOA, Psph, Fig4, Hesx1, Laptm4b, Edn1, Pdpk1, Akap6, Kcnh2, Cnnm2, Psat1, Fkbp10, Nabp2, Dlg1, Kat6a, Pfdn5, G3bp1,
Ift140, Wdfy3, Cand1, Mtf1, Mecom, Lrrc8a, Gtf2i, Aff3, Xrcc2, Ubxn7, Fanci, Pax6, Pole4, Ednra, Ncor2, Gtf2ird1, Snx3, Thap11, Ryk, Pign, Pkdcc, Itga4, Mllt10, Fgfr1op2, Gsc,
Carm1, Mthfd2, Ptch1, Prkar1a, Aff4, Grhl2, Arb2a, Loxl3, Dzip1l, Acvr2a, Fgf8, Ccbe1, Npr2, Fbln5, Twsg1, Ranbp1, Sh3pxd2b, Flvcr1, Slc25a32, Ahdc1, Sp8, Prtg, Lox, Ttc21b, Hacd1,
Anapc15, Top2b, Ift172, Trip11, Gpr161, Gdf11, Hspg2

Gene list: Abnormal Craniofacial Morphology MP:0000428
